NUP53
Saccharomyces cerevisiae, YeastEnrichr library PPI Hubs BioGRID 2018

Set type: interaction partners of the named gene

Genes (57):
- ASM4 (FG-nucleoporin ASM4)
- BLM10 (proteasome activator BLM10)
- CCR4 (CCR4-NOT core exoribonuclease subunit CCR4)
- CMK2 (calmodulin-dependent protein kinase CMK2)
- CTF19 (Ctf19p)
- DHH1 (DExD/H-box ATP-dependent RNA helicase DHH1)
- ESC1 (Esc1p)
- FUS3 (mitogen-activated serine/threonine-protein kinase FUS3)
- GIN4 (protein kinase GIN4)
- GIS2 (mRNA-binding translational activator GIS2)
- HAL5 (protein kinase HAL5)
- HRR25 (serine/threonine protein kinase HRR25)
- IKS1 (protein kinase IKS1)
- KAP95 (karyopherin beta)
- LSP1 (lipid-binding protein LSP1)
- MAD1 (coiled-coil domain-containing protein MAD1)
- MIG1 (transcription factor MIG1)
- MLP1 (Mlp1p)
- MLP2 (Mlp2p)
- NAB2 (mRNA-binding protein NAB2)
- NDC1 (Ndc1p)
- NIC96 (linker nucleoporin NIC96)
- NSP1 (FG-nucleoporin NSP1)
- NUP116 (FG-nucleoporin NUP116)
- NUP120 (Nup120p)
- NUP133 (Nup133p)
- NUP145 (nucleocytoplasmic transporter NUP145)
- NUP157 (Nup157p)
- NUP159 (FG-nucleoporin NUP159)
- NUP170 (Nup170p)
- NUP188 (Nup188p)
- NUP192 (Nup192p)
- NUP42 (FG-nucleoporin NUP42)
- NUP53 (FG-nucleoporin NUP53)
- NUP82 (linker nucleoporin NUP82)
- NUP84 (Nup84p)
- PEX30 (peroxisome biogenesis protein)
- PGA3 (cytochrome-b5 reductase)
- PHO85 (cyclin-dependent serine/threonine-protein kinase PHO85)
- POM152 (Pom152p)
- PRE6 (proteasome core particle subunit alpha 4)
- PSE1 (importin PSE1)
- PTK2 (protein kinase PTK2)
- RAP1 (DNA-binding transcription factor RAP1)
- SAC3 (Sac3p)
- SBA1 (Hsp90 cochaperone SBA1)
- SEH1 (Seh1p)
- SRO9 (Sro9p)
- SSB2 (Hsp70 family ATPase SSB2)
- STE20 (mitogen-activated protein kinase kinase kinase kinase STE20)
- STH1 (RSC chromatin remodeling complex ATPase subunit STH1)
- TEM1 (Ras family GTPase TEM1)
- TPK1 (cAMP-dependent protein kinase catalytic subunit TPK1)
- ULP1 (SUMO protease ULP1)
- YCK1 (serine/threonine protein kinase YCK1)
- YCK2 (serine/threonine protein kinase YCK2)
- YCK3 (casein kinase YCK3)
